homeostasis of number of retina cells (GO:0048877)
Mus musculus, miEAA, GO Annotations indirect mature

microRNAs (3):
- mmu-miR-15a-5p
- mmu-miR-24-3p
- mmu-miR-541-5p
